# Rab protein signal transduction (GO:0032482)

Organism: Danio rerio
Source: FishEnrichr library GO Biological Process GeneRIF Predicted zscore
Set type: genes predicted for the term from their co-expression with genes already linked to it

Genes (91):
kdr, sulf1, robo4, aqp4, tll1, kif17, smad3a, draxina, sycp1, il4r.1, ednraa, egfl7, nphs1, slc2a10, fosl2, msna, atf6, epas1b, abrab, snai1b, rnf213a, kdm6ba, scube1, dll4, spns2,
rhoua, gna12a, srgap2, dmrt1, smad7, cdh5, ldb2a, cdkl1, tfpi2, kank3, dnaaf4, lrp5, il6st, prdm5, rfx2, daw1, heg1, tgfb3, zdhhc16a, hspg2, trpv4, hmcn2, mul2, pdlim5a, egfra,
aldh1a2, fermt2, eng, kdrl, ift54, amh, notch1b, rab6a, cfap53, quob, gna13a, myo1ea, ruvbl2, igf2b, itga5, znf385c, hes1, tie1, crb3a, csrp1a, six1b, ltbp3, tgfb1a, cep72, drc4,
aqp8a.1, lef1, myo1cb, klf2a, numb, igfbp6b, spry4, fgfrl1b, ccdc80, myog, foxj1a, vps39, myod1, flt1, aspm, cav1
